Organism: Homo sapiens
Source: miEAA, GO Annotations indirect mature

microRNAs (204):
hsa-miR-6728-5p hsa-miR-1185-2-3p hsa-miR-18a-3p hsa-miR-382-3p hsa-miR-340-5p hsa-miR-6769a-5p hsa-miR-4665-5p hsa-miR-6756-3p hsa-miR-3163 hsa-miR-6130 hsa-miR-885-3p hsa-miR-92a-2-5p hsa-miR-5590-5p hsa-miR-3972 hsa-miR-758-3p hsa-miR-5681a hsa-miR-3154 hsa-miR-6134 hsa-miR-6515-5p hsa-miR-7107-5p hsa-miR-548as-3p hsa-miR-649 hsa-miR-8485 hsa-miR-3928-5p hsa-miR-410-3p
hsa-miR-3194-5p hsa-miR-381-3p hsa-miR-1245b-3p hsa-miR-891a-3p hsa-miR-4468 hsa-miR-504-3p hsa-miR-4311 hsa-miR-193a-5p hsa-miR-335-5p hsa-miR-5698 hsa-miR-5692a hsa-miR-193b-3p hsa-miR-4769-5p hsa-miR-4513 hsa-miR-425-5p hsa-miR-6127 hsa-miR-6822-3p hsa-miR-4650-5p hsa-miR-1285-5p hsa-miR-1202 hsa-miR-4289 hsa-miR-9500 hsa-miR-138-5p hsa-miR-5088-3p hsa-miR-6132
hsa-miR-3927-3p hsa-miR-6737-3p hsa-miR-17-3p hsa-miR-4292 hsa-miR-6782-5p hsa-miR-6790-3p hsa-miR-497-5p hsa-miR-3127-3p hsa-miR-155-5p hsa-miR-21-5p hsa-let-7g-5p hsa-miR-545-3p hsa-miR-4659b-5p hsa-miR-6855-3p hsa-miR-1972 hsa-miR-26b-5p hsa-miR-511-3p hsa-miR-548q hsa-let-7b-5p hsa-miR-1225-3p hsa-miR-188-5p hsa-miR-2681-5p hsa-miR-573 hsa-miR-6133 hsa-miR-1277-5p
hsa-miR-4756-3p hsa-miR-4795-5p hsa-miR-4525 hsa-miR-8063 hsa-miR-3919 hsa-miR-6499-3p hsa-miR-1294 hsa-miR-580-5p hsa-miR-3118 hsa-let-7a-3p hsa-miR-10a-5p hsa-miR-320e hsa-miR-4659a-5p hsa-miR-432-5p hsa-miR-6803-5p hsa-miR-6770-5p hsa-miR-223-5p hsa-miR-6129 hsa-miR-127-5p hsa-miR-4723-5p hsa-let-7b-3p hsa-miR-4439 hsa-miR-4665-3p hsa-miR-1249-5p hsa-miR-6510-5p
hsa-miR-7109-5p hsa-miR-183-5p hsa-miR-4676-5p hsa-miR-129-5p hsa-miR-7157-3p hsa-miR-1914-5p hsa-miR-6857-3p hsa-miR-7515 hsa-miR-3179 hsa-miR-98-3p hsa-miR-526b-5p hsa-miR-6864-5p hsa-miR-6769b-5p hsa-miR-4447 hsa-miR-6730-5p hsa-miR-4308 hsa-miR-6751-5p hsa-miR-4510 hsa-miR-6791-5p hsa-miR-1236-3p hsa-miR-378a-5p hsa-miR-6715a-3p hsa-miR-6866-3p hsa-miR-221-3p hsa-miR-6126
hsa-miR-3136-5p hsa-miR-4451 hsa-miR-7111-5p hsa-miR-122-5p hsa-miR-3652 hsa-miR-5693 hsa-miR-4789-5p hsa-miR-501-5p hsa-miR-4316 hsa-miR-6840-3p hsa-let-7f-1-3p hsa-miR-6801-5p hsa-miR-3616-5p hsa-miR-5187-5p hsa-miR-877-3p hsa-miR-5683 hsa-miR-6769a-3p hsa-miR-575 hsa-miR-4472 hsa-miR-1976 hsa-miR-8082 hsa-miR-4654 hsa-miR-4776-3p hsa-miR-574-5p hsa-miR-541-3p
hsa-miR-6735-3p hsa-miR-134-5p hsa-miR-4635 hsa-miR-3134 hsa-miR-6505-5p hsa-miR-6806-3p hsa-miR-5010-5p hsa-miR-331-3p hsa-miR-186-5p hsa-miR-1204 hsa-miR-6827-5p hsa-miR-450a-2-3p hsa-let-7f-2-3p hsa-miR-6828-5p hsa-miR-4666a-3p hsa-miR-7856-5p hsa-miR-576-5p hsa-miR-4328 hsa-miR-5011-5p hsa-miR-3135b hsa-miR-5088-5p hsa-miR-625-5p hsa-miR-6831-5p hsa-miR-6821-3p hsa-miR-1185-1-3p
hsa-miR-1234-3p hsa-miR-510-3p hsa-miR-6787-3p hsa-miR-4430 hsa-miR-300 hsa-miR-6861-3p hsa-miR-590-3p hsa-miR-4668-3p hsa-miR-654-5p hsa-miR-4534 hsa-miR-296-3p hsa-miR-4454 hsa-miR-143-5p hsa-miR-6831-3p hsa-miR-6870-5p hsa-miR-6867-5p hsa-miR-1-3p hsa-miR-6836-5p hsa-miR-4443 hsa-miR-488-3p hsa-miR-4260 hsa-miR-1275 hsa-miR-1248 hsa-miR-190a-3p hsa-miR-5572
hsa-miR-6844 hsa-miR-6771-3p hsa-miR-5008-3p hsa-miR-6797-5p

microRNA set: MOZ/MORF histone acetyltransferase complex (GO:0070776)
